# positive regulation of heart rate by epinephrine-norepinephrine (GO:0001996)

Organism: Homo sapiens
Source: miEAA, GO Annotations indirect mature

microRNAs (39):
- hsa-miR-10b-5p
- hsa-miR-141-5p
- hsa-miR-186-3p
- hsa-miR-188-5p
- hsa-miR-19a-3p
- hsa-miR-2113
- hsa-miR-3124-3p
- hsa-miR-3183
- hsa-miR-3909
- hsa-miR-3919
- hsa-miR-4287
- hsa-miR-431-5p
- hsa-miR-4330
- hsa-miR-4436b-5p
- hsa-miR-4469
- hsa-miR-4685-3p
- hsa-miR-4693-3p
- hsa-miR-4723-3p
- hsa-miR-4756-3p
- hsa-miR-484
- hsa-miR-5010-3p
- hsa-miR-5088-3p
- hsa-miR-548aj-5p
- hsa-miR-548f-5p
- hsa-miR-548g-5p
- hsa-miR-548p
- hsa-miR-548x-5p
- hsa-miR-6509-3p
- hsa-miR-651-3p
- hsa-miR-654-3p
- hsa-miR-6734-3p
- hsa-miR-6769b-3p
- hsa-miR-6777-3p
- hsa-miR-6826-3p
- hsa-miR-6852-3p
- hsa-miR-6866-3p
- hsa-miR-6867-3p
- hsa-miR-7111-3p
- hsa-miR-7113-3p
